GO term: endosome membrane
Species: Candida albicans SC5314
Database: Gene Ontology annotations
Description: The lipid bilayer surrounding an endosome.
Identifier: GO:0010008
Synonyms: endosomal membrane
Parent terms: is a cytoplasmic vesicle membrane; is a bounding membrane of organelle; part of endosome
Child terms with annotated genes: ESCRT I complex (2); ESCRT II complex (3); ESCRT III complex (8); early endosome membrane (2); late endosome membrane (4); Vps55/Vps68 complex (3)
Aspect: cellular component
Evidence codes: IBA biological aspect of ancestor

Genes annotated directly: is active in, IBA (11):
- AGE1 (Age1p)
- APL5 (Apl5p)
- CAALFM_C104340CA (uncharacterized protein)
- CAALFM_C304360WA (uncharacterized protein)
- CAALFM_C406650WA (sorting nexin 1)
- CAALFM_C604370WA (uncharacterized protein)
- CAALFM_CR08430WA (uncharacterized protein)
- FAB1 (1-phosphatidylinositol-3-phosphate 5-kinase)
- GEF2 (Gef2p)
- GVP36 (Gvp36p)
- VPS13 (membrane morphogenesis protein)

Further genes annotated to more specific terms (21):
- BRO1 (Bro1p)
- CAALFM_C102510WA (uncharacterized protein)
- CAALFM_C108340CA (uncharacterized protein)
- CAALFM_C200870WA (uncharacterized protein)
- CAALFM_C405160CA (uncharacterized protein)
- CAALFM_C502830WA (uncharacterized protein)
- CAALFM_C602180WA (uncharacterized protein)
- CAALFM_C703970CA (uncharacterized protein)
- CAALFM_CR03130WA (uncharacterized protein)
- CSU57
- CTA1 (Cta1p)
- MON2 (Mon2p)
- SNF7 (ESCRT-III subunit protein)
- VPS2 (ESCRT-III subunit protein)
- VPS22 (ESCRT-II subunit protein)
- VPS23 (ubiquitin-binding ESCRT-I subunit protein)
- VPS24 (ESCRT-III subunit protein)
- VPS28 (ESCRT-I subunit protein)
- VPS36 (ESCRT-II subunit protein)
- VPS4 (AAA family ATPase)
- VTI1 (v-SNARE protein)
